Set: response to decreased oxygen levels
Species: Homo sapiens
Database: Harmonizome dataset GO Biological Process Annotations 2015
Description: Any process that results in a change in state or activity of a cell or an organism (in terms of movement, secretion, enzyme production, gene expression, etc.) as a result of a stimulus reflecting a decline in the level of oxygen. (Gene Ontology, GO_0036293)
Link: http://amigo.geneontology.org/amigo/term/GO:0036293
Set type: biological process

Genes (243):
MGARP, SLC2A8, DDIT4, AJUBA, KCND2, ERCC2, NRF1, MB, PICK1, SDC2, P2RX2, SFRP1, NOS1, PRKAA1, PAK1, UTS2, HYOU1, EDN1, ERCC3, RGCC, UCP2, ALDH3A1, VCAM1, NOS2, ADAM8,
FUNDC1, PDGFA, SOD3, ACSL6, HP1BP3, VEGFA, MTOR, CLDN3, STC1, GNGT1, UBQLN1, HIGD1A, SCFD1, LEP, SLC11A2, RAF1, WTIP, ARNT2, SRF, EGLN1, SIRT1, ANGPTL4, CCN2, SMAD3, ITPR2,
KCNMA1, UBE2D2, BDNF, CAT, THBS1, LTA, CREBBP, TLR2, HSP90B1, GNB1, TGFB1, UCN2, HIPK2, P2RX3, LOXL2, VASN, CCNB1, SLC9A1, CPEB1, EGLN3, PGF, CRYAB, RORA, ANG, PPARA,
MMP14, PINK1, MMP2, IREB2, ABAT, CXCL12, CYP1A1, LIMD1, SRC, EGR1, UBB, SUV39H2, BECN1, SIRT2, SLC29A1, AKT1, NDRG1, TRPC6, TNFRSF1A, P4HB, CRP, TRH, ELOB, CAPN2, KCNA5,
EDNRA, TGFB3, PLOD2, CHRNA4, DPP4, MTHFR, HMOX2, LONP1, BMP2, AGTRAP, OXTR, CITED2, BAD, TNF, UCN3, ACAA2, CRHR1, PRKCE, ACTN4, SERPINA1, FNDC1, ETS1, PPARGC1A, PLAT, ADAM17,
FMN2, PML, NPEPPS, BNIP3, CUL2, E2F1, PSEN2, NPPA, TEK, CIAO3, SMAD9, RAMP2, HMOX1, LMNA, BMP7, UCP3, KCNK3, MDM4, EPAS1, OPRD1, PTGIS, NOL3, RPS27A, RBX1, TSC2,
SLC6A4, RYR2, ADM, CD38, CPEB4, DRD2, HIF3A, CASP1, TBL2, PDLIM1, ANGPT2, CA9, CAMK2D, ATP1B1, APOLD1, SUV39H1, MT3, AHCY, ARNT, CCL2, TERT, TGFB2, CAV1, ALAS2, NOX4,
ITGA2, TH, PTGS2, SMAD4, MECP2, PMAIP1, SOD2, PLAU, IRAK1, ANGPT4, PTK2B, CPEB2, PKLR, HIF1A, USF1, NR4A2, CDKN1B, CLCA1, EPO, RYR1, PLOD1, HSD11B2, TWIST1, SLC2A4, MDM2,
FABP1, BCL2, CHRNB2, STAT5B, TGFBR3, NKX3-1, ADA, HIF1AN, PDGFB, ITPR1, UBC, CD24, BIRC2, ICAM1, TP53, UBE2D1, FAM162A, ALKBH5, UBE2D3, ADORA1, ADIPOQ, S100B, STC2, NPPC, CXCR4,
ANKRD1, EGLN2, ASCL2, GATA6, SCAP, ELOC, NF1, TACC3, ATM, TXN2, VHL, AQP1, MYOCD, UBE2B, UBA52, PPARD, EP300, ALDOC
